thiomorpholine-carboxylate dehydrogenase activity
Mus musculus, Gene Ontology annotations

Catalysis of the reaction: NAD(P)+ + thiomorpholine-3-carboxylate = NAD(P)H + 3,4-dehydro-1,4-thiomorpholine-3-carboxylate.

Identifier: GO:0047127
Parent terms: is a oxidoreductase activity, acting on the CH-NH group of donors, NAD or NADP as acceptor
Aspect: molecular function
Evidence codes: IEA electronic annotation; ISO sequence orthology

Genes annotated directly (1):
- Crym (crystallin, mu): enables, IEA; ISO
